Structure: hypogastric plexus
Species: Mus musculus
Database: Alliance of Genome Resources curated wild-type expression
Identifier: EMAPA:18225
Parent terms: part of autonomic nerve plexus
Aspect: anatomical structure

Genes expressed here (9):
- Alk (anaplastic lymphoma kinase): (TS23, immunohistochemistry) PMID:16458083; (TS24, immunohistochemistry) PMID:16458083
- Amer2 (APC membrane recruitment 2): (TS22, RNA in situ) PMID:20503382
- Amer3 (APC membrane recruitment 3): (TS22, RNA in situ) PMID:20503382
- Atp1b1 (ATPase, Na+/K+ transporting, beta 1 polypeptide): (TS23, RNA in situ) PMID:21267068
- Dixdc1 (DIX domain containing 1): (TS25, RNA in situ) PMID:16378754
- Dnajb5 (DnaJ heat shock protein family (Hsp40) member B5): (TS23, RNA in situ) PMID:21267068
- Mtus2 (microtubule associated tumor suppressor candidate 2): (TS23, RNA in situ) PMID:21267068
- Rgs11 (regulator of G-protein signaling 11): (TS23, RNA in situ) PMID:21267068
- Slc25a39 (solute carrier family 25, member 39): (TS23, RNA in situ) PMID:21267068
